EBF3 (EBF transcription factor 3)
Homo sapiens, ChEA3 tissue library, hematopoietic

Content: genes co-expressed with the factor in samples of this tissue

Co-expressed genes (300):
FABP9, RNF169, AC005262.4, OSBPL9P1, RP11-79D8.2, PCDH18, LPAR1, KIF3C, DDR2, EDIL3, NT5E, PDGFRA, PRRX1, PLA2G2F, IRS1, MMP14, MXRA8, MRC2, LAMC1, PUF60, ETV1, PLXNA1, MMP2, PDGFRB, CLMP,
PTPRU, MRGPRF, FAT1, PSD3, BLID, KCNMA1, THBS2, WNT5A, CTC-338M12.13, BDKRB2, CA12, SH3PXD2B, OBI1, FAM13C, PTGFR, DCBLD2, KITLG, SNED1, FKBP10, LRP1, NIBAN2, SLC39A14, GPC6, OGFOD2, FBN1,
B3GNT9, GAS6, GNG12, GPR39, LOXL1, FN1, NOTCH3, TUBB3, RGMB, MXRA7, TBX15, PCDHGA12, LAMB2, PAMR1, ITGBL1, CDH11, CLIC4, ADAMTS1, HOXC10, VEGFC, ASS1, VPS37D, LURAP1L, CHPF, COL6A1,
NCS1, LTBP2, IFNWP19, ZCCHC24, LAMA4, ITGB5, FSTL1, MYO1B, TNC, ISM1, PCOLCE, SLC1A1, FNDC4, FZD8, RP11-350J20.9, NTM, CAVIN3, RND3, GFRA1, SNX7, SHC1, HSPA12A, IGFBP6, BCHE, MEDAG,
SCARA3, TBX2, FAP, PCBP4, SLC71A2, AMOTL2, APP, RAB11FIP5, ISLR, ME1, SLC24A1, HTRA1, COL1A2, NCAM2, COL6A2, SPATA18, VASN, CAVIN1, LAMB1, BRINP1, IGFBP3, SYS1, RPE, ARMCX2, KIRREL1,
HDLBP, KCNK15, RCN3, HMCN1, CERCAM, ITGB1, ADAMTS5, OSMR, SHISAL1, SYDE1, CCND1, ANGPTL2, ECM1, SCARF2, P3H3, KCND2, MEIS3P1, CD151, SMAD6, PLRG1, TEAD1, AHNAK2, SERPINH1, EFEMP2, TMEM171,
TBC1D16, UROC1, NUBP2, VAX2, CD276, SIX2, ANTXR1, CEP170B, RDX, WLS, COL6A3, RP11-119H12.1, RP5-860F19.8, C11orf87, SEMA3C, NFATC4, PCDHGA4, PPP1R3C, EPS8, PCDHGC5, CRIM1, COPZ2, PCDHGC3, GALNT5, SERPINE2,
PPL, DKK3, STC2, KAZALD1, PDLIM4, THY1, MYOF, BNIP3, RPS6KA2, EPB41L1, TRAM2, PARVA, ALDH1L2, SPOCK1, CD248, PFN2, SPARC, GLIS2, AC139712.2, SLC7A2, TIMP2, SNPH, TWIST1, NTN4, DDR1,
ERRFI1, EPAS1, PHLDA1, DIP2C, COL3A1, HOXD8, VEGFA, EVA1A, COL5A2, TWIST2, GBE1, IGFBP5, KRTAP1-5, AC090804.1, SEMA5A, ANK2, EMILIN1, LOX, CAV1, FOXD1, TMEM47, RP11-440K22.1, GLIS3, GPC1, TMEM158,
CBARP, C1R, TGFBI, PLPP3, WWTR1, EXT1, ABL1, CCN1, IQCJ-SCHIP1, PCDHGA11, KRT18P21, IRX2-DT, SOX9, TBX18, CTC-448F2.3, KDELR2, MAP1A, PRRX2, OLFML3, ZNF628, NTSR1, RP11-566K11.2, CNOT12, LUM, FIBIN,
HOXC5, FBXL7, PRDM13, RP11-81B10.2, SULF1, VPS35P1, RP11-235P11.1, POR, DKK2, OR7E104P, COL16A1, SLIT2, RP11-834C11.12, PCDHGA2, TPBG, NDST1, LRIG3, RARG, TNFRSF12A, P4HA1, SPSB1, CDH24, HERC5, COL14A1, DCN,
CDC42BPB, ABCA3, RP3-347M6.1, PRSS23, COL1A1, IFNE, ADAM12, PSAT1, FHOD3, PCDHB8, LRRC17, AP1S1, LOXL2, MEIS3, YBX2, GLIS1, PCDHGA3, NQO1, CNN3, GDF1, TSHZ3, PEA15, TSPAN4, GEM, QSOX1
